# promoter-specific chromatin binding (GO:1990841)

Organism: Mus musculus
Source: miEAA, GO Annotations indirect mature

microRNAs (162):
mmu-miR-125a-5p, mmu-miR-425-5p, mmu-miR-466k, mmu-miR-125b-1-3p, mmu-miR-136-5p, mmu-miR-3473a, mmu-miR-199a-5p, mmu-miR-139-5p, mmu-miR-145a-5p, mmu-miR-466p-5p, mmu-miR-329-3p, mmu-miR-882, mmu-miR-7b-5p, mmu-miR-363-5p, mmu-miR-182-5p, mmu-miR-409-3p, mmu-miR-3110-5p, mmu-miR-19b-3p, mmu-miR-18a-5p, mmu-miR-190a-5p, mmu-miR-466a-5p, mmu-miR-5127, mmu-miR-3064-5p, mmu-miR-9-5p, mmu-miR-696,
mmu-miR-486a-5p, mmu-miR-466o-3p, mmu-miR-362-3p, mmu-miR-148b-3p, mmu-miR-466e-3p, mmu-miR-200b-3p, mmu-miR-214-3p, mmu-miR-217-5p, mmu-miR-133a-3p, mmu-miR-374b-5p, mmu-miR-204-5p, mmu-miR-137-3p, mmu-miR-669f-3p, mmu-miR-23b-3p, mmu-miR-24-3p, mmu-miR-466d-3p, mmu-miR-105, mmu-miR-181a-5p, mmu-miR-295-3p, mmu-miR-27a-5p, mmu-miR-3470b, mmu-miR-195a-5p, mmu-miR-466l-5p, mmu-miR-185-5p, mmu-miR-155-5p,
mmu-miR-138-5p, mmu-miR-30c-5p, mmu-miR-140-5p, mmu-miR-1264-3p, mmu-miR-466f-3p, mmu-miR-20a-5p, mmu-miR-1198-5p, mmu-miR-291a-3p, mmu-miR-1187, mmu-miR-10b-5p, mmu-miR-3089-5p, mmu-miR-27a-3p, mmu-miR-3074-5p, mmu-miR-344d-3p, mmu-miR-511-3p, mmu-miR-216a-5p, mmu-miR-669d-5p, mmu-miR-3087-3p, mmu-miR-410-3p, mmu-miR-29c-3p, mmu-miR-297b-3p, mmu-miR-3102-3p, mmu-miR-294-3p, mmu-miR-30e-5p, mmu-miR-302a-3p,
mmu-miR-210-3p, mmu-miR-15a-5p, mmu-miR-3113-5p, mmu-miR-17-5p, mmu-miR-27b-3p, mmu-miR-146a-5p, mmu-miR-466e-5p, mmu-miR-694, mmu-miR-181c-3p, mmu-miR-338-5p, mmu-miR-590-3p, mmu-miR-466i-5p, mmu-miR-181d-5p, mmu-miR-126a-5p, mmu-miR-1971, mmu-miR-3093-5p, mmu-miR-129-2-3p, mmu-miR-10a-5p, mmu-miR-150-5p, mmu-miR-129-1-3p, mmu-miR-302b-3p, mmu-miR-23b-5p, mmu-miR-208a-5p, mmu-miR-200a-3p, mmu-miR-206-3p,
mmu-miR-324-3p, mmu-miR-466d-5p, mmu-miR-467g, mmu-miR-503-5p, mmu-let-7b-5p, mmu-miR-1b-5p, mmu-miR-34a-5p, mmu-miR-340-5p, mmu-miR-7a-5p, mmu-miR-466a-3p, mmu-miR-466m-3p, mmu-miR-29b-3p, mmu-miR-218-5p, mmu-miR-541-5p, mmu-miR-128-3p, mmu-miR-450b-5p, mmu-miR-3085-3p, mmu-miR-466l-3p, mmu-miR-92a-3p, mmu-miR-148a-3p, mmu-miR-466i-3p, mmu-miR-466n-3p, mmu-miR-207, mmu-miR-23a-3p, mmu-miR-377-3p,
mmu-miR-302d-3p, mmu-miR-3474, mmu-miR-1195, mmu-miR-223-3p, mmu-miR-703, mmu-miR-691, mmu-miR-7578, mmu-miR-22-3p, mmu-miR-758-3p, mmu-miR-126a-3p, mmu-miR-5125, mmu-miR-149-5p, mmu-miR-26a-5p, mmu-miR-351-5p, mmu-miR-200c-3p, mmu-miR-122-5p, mmu-miR-369-3p, mmu-miR-344e-3p, mmu-miR-297a-5p, mmu-miR-125b-5p, mmu-miR-3065-5p, mmu-miR-3082-3p, mmu-miR-146b-5p, mmu-miR-1981-5p, mmu-miR-199a-3p,
mmu-miR-301b-3p, mmu-miR-124-3p, mmu-miR-1a-3p, mmu-miR-452-5p, mmu-miR-669m-3p, mmu-miR-362-5p, mmu-miR-132-3p, mmu-miR-152-3p, mmu-miR-709, mmu-miR-875-5p, mmu-miR-451a, mmu-miR-29a-3p
